Organism: Drosophila melanogaster
Source: FlyBase gene groups

Members (4):
- Dsor1 (Downstream of raf1)
- hep (hemipterous)
- lic (licorne)
- Mkk4 (MAP kinase kinase 4)

Gene group: Ste7 map kinase kinases (STE7-MAPKK)
Identifier: FBgg0000227
Parent terms: subgroup of Ste kinases (STE)
